Relations of Homo sapiens SERPINA10 in MSigDB transcription factor motif sets, through Pathway Commons

SERPINA10 has its expression controlled by HNF1A.